# microvillus inclusion disease

Organism: Caenorhabditis elegans
Source: Alliance of Genome Resources disease annotations
Evidence codes: IEA electronic annotation

A congenital diarrhea characterized by onset of intractable life-threatening watery diarrhea during infancy, lack of microvilli on the surface of enterocytes and occurrence of intracellular vacuolar structures containing microvilli that has material basis in homozygous or compound heterozygous mutation in the MYO5B gene on chromosome 18q21.

Associated genes (2):
- hum-2 (Dilute domain-containing protein;Myosin motor domain-containing protein): implicated via orthology, IEA based on MYO4 (Sce), MYO5B (Hsa), Myo5b (Mmu), myo5b (Dre)
- cdc-42 (Cell division control protein 42 homolog): implicated via orthology, IEA based on Cdc42 (Mmu)

Identifier: DOID:0060775
Synonyms: congenital familial protracted diarrhea with enterocyte brush-border abnormalities; congenital microvillous atrophy; congenital microvillus atrophy; Davidson disease; DIAR2; diarrhea 2 with microvillus atrophy
Parent terms: is a autosomal recessive disease; is a congenital diarrhea; is a glycoproteinosis; is a Malabsorption Syndromes
